# Acute Pancreatitis

Organism: Homo sapiens
Source: miEAA, HMDD precursor

microRNAs (9):
- hsa-mir-216a
- hsa-mir-339
- hsa-mir-22
- hsa-mir-29a
- hsa-mir-122
- hsa-mir-155
- hsa-mir-34a
- hsa-mir-551b
- hsa-mir-216b
